Hepatitis C virus (isolate 6a33) putative NS3 protein
Homo sapiens, Enrichr library Virus-Host PPI P-HIPSTer 2020

Set type: human proteins that interact, or are predicted to interact, with a virus or viral protein
Resource: http://phipster.org/

Genes (45):
EP300 RBL1 NPM1 TAP2 AHCY CD8A GRB2 VARS1 RBL2 PFAS SRC STAT1 CSNK2A1 ATM DHX9 FN1 NDUFA9 SQSTM1 BRCA1 LILRB1 YWHAE DHX40 ELAVL1 STAT3 DNAJC14
BAG3 YWHAB PAICS YWHAG SFN TARS1 YWHAQ F2 DDX3X YWHAH ITGA4 YWHAZ ARRB2 VCP SUMO2 TERF1 RB1 HSPA4 TERF2 APP
